Organism: Homo sapiens
Source: Human Phenotype Ontology gene annotations

Genes with this phenotype in their diseases (65):
- FIG4 (FIG4 phosphoinositide 5-phosphatase): Charcot-Marie-Tooth disease type 4J (OMIM:611228)
- ATXN1 (ataxin 1): spinocerebellar ataxia type 1 (OMIM:164400, 2/9)
- GJB1 (gap junction protein beta 1): Charcot-Marie-Tooth disease X-linked dominant 1 (OMIM:302800, 3/3)
- YARS1 (tyrosyl-tRNA synthetase 1): Charcot-Marie-Tooth disease dominant intermediate C (OMIM:608323, 1/1)
- LRSAM1 (leucine rich repeat and sterile alpha motif containing 1): Charcot-Marie-Tooth disease axonal type 2P (OMIM:614436)
- JPH1 (junctophilin 1): Charcot-Marie-Tooth disease axonal type 2K (OMIM:607831)
- LITAF (lipopolysaccharide induced TNF factor): Charcot-Marie-Tooth disease type 1C (OMIM:601098, 2/2)
- NALCN (sodium leak channel, non-selective): hypotonia, infantile, with psychomotor retardation and characteristic facies 1 (OMIM:615419)
- TBC1D20 (TBC1 domain family member 20): Warburg micro syndrome 4 (OMIM:615663, 2/2)
- DCAF8 (DDB1 and CUL4 associated factor 8): giant axonal neuropathy 2 (OMIM:610100)
- SPTLC1 (serine palmitoyltransferase long chain base subunit 1): neuropathy, hereditary sensory and autonomic, type 1A (OMIM:162400, 1/1)
- CTDP1 (CTD phosphatase 1): congenital cataracts-facial dysmorphism-neuropathy syndrome (OMIM:604168)
- RAB7A (RAB7A, member RAS oncogene family): Charcot-Marie-Tooth disease type 2B (OMIM:600882, 1/1)
- LIG3 (DNA ligase 3): Mitochondrial neurogastrointestinal encephalomyopathy (ORPHA:298, frequent)
- HSPB1 (heat shock protein family B (small) member 1): Charcot-Marie-Tooth disease axonal type 2F (OMIM:606595)
- REEP1 (receptor accessory protein 1): neuronopathy, distal hereditary motor, type 5B (OMIM:614751, 3/3)
- PTRH2 (peptidyl-tRNA hydrolase 2): Infantile multisystem neurologic-endocrine-pancreatic disease (ORPHA:456312, occasional)
- TRIM2 (tripartite motif containing 2): Charcot-Marie-Tooth disease type 2R (OMIM:615490, 1/1)
- SETX (senataxin): spinocerebellar ataxia, autosomal recessive, with axonal neuropathy 2 (OMIM:606002)
- BSCL2 (BSCL2 lipid droplet biogenesis associated, seipin): hereditary spastic paraplegia 17 (OMIM:270685, 1/1)
- SCP2 (sterol carrier protein 2): sterol carrier protein 2 deficiency (OMIM:613724, 1/1)
- NOTCH2NLC (notch 2 N-terminal like C): neuronal intranuclear inclusion disease (OMIM:603472, 40/43)
- RRM2B (ribonucleotide reductase regulatory TP53 inducible subunit M2B): Mitochondrial neurogastrointestinal encephalomyopathy (ORPHA:298, frequent)
- SPTLC2 (serine palmitoyltransferase long chain base subunit 2): neuropathy, hereditary sensory and autonomic, type 1C (OMIM:613640, 2/2)
- PRPS1 (phosphoribosyl pyrophosphate synthetase 1): Lethal ataxia with deafness and optic atrophy (ORPHA:1187, very frequent)
- AARS1 (alanyl-tRNA synthetase 1): Charcot-Marie-Tooth disease axonal type 2N (OMIM:613287)
- SLC12A6 (solute carrier family 12 member 6): Charcot-Marie-Tooth disease, axonal, IIa 2II (OMIM:620068, 1/1); agenesis of the corpus callosum with peripheral neuropathy (OMIM:218000)
- MTMR2 (myotubularin related protein 2): Charcot-Marie-Tooth disease type 4B1 (OMIM:601382)
- LMNA (lamin A/C): Charcot-Marie-Tooth disease type 2B1 (OMIM:605588); Charcot-Marie-Tooth disease type 2B1 (ORPHA:98856, very rare)
- MORC2 (MORC family CW-type zinc finger 2): Charcot-Marie-Tooth disease axonal type 2Z (OMIM:616688, 4/4)
- KIF1B (kinesin family member 1B): Charcot-Marie-Tooth disease type 2A1 (OMIM:118210)
- FXN (frataxin): Friedreich ataxia (ORPHA:95, occasional)
- GDAP1 (ganglioside induced differentiation associated protein 1): Charcot-Marie-Tooth disease axonal type 2K (OMIM:607831); Charcot-Marie-Tooth disease, axonal, with vocal cord paresis, autosomal recessive (OMIM:607706); Charcot-Marie-Tooth disease type 4A (OMIM:214400, 8/8)
- ARHGAP19 (Rho GTPase activating protein 19): Charcot-Marie-Tooth disease type 2KK (OMIM:621466, 5/5)
- DNAJC3 (DnaJ heat shock protein family (Hsp40) member C3): juvenile-onset diabetes mellitus-central and peripheral neurodegeneration syndrome (OMIM:616192, 5/5)
- GJC2 (gap junction protein gamma 2): leukodystrophy, hypomyelinating, 2 (OMIM:608804)
- EGR2 (early growth response 2): Charcot-Marie-Tooth disease type 1D (OMIM:607678, 3/3); Charcot-Marie-Tooth disease type 4E (OMIM:605253); Charcot-Marie-Tooth disease type 3 (OMIM:145900, 1/1)
- ITPR3 (inositol 1,4,5-trisphosphate receptor type 3): Charcot-Marie-Tooth disease, demyelinating, type 1J (OMIM:620111)
- CCT5 (chaperonin containing TCP1 subunit 5): Mutilating hereditary sensory neuropathy with spastic paraplegia (ORPHA:139578, frequent); hereditary sensory and autonomic neuropathy with spastic paraplegia (OMIM:256840)
- MFN2 (mitofusin 2): Charcot-Marie-Tooth disease type 2A2 (OMIM:609260); neuropathy, hereditary motor and sensory, type 6A (OMIM:601152)
- HYCC1 (hyccin PI4KA lipid kinase complex subunit 1): leukodystrophy, hypomyelinating, 5 (OMIM:610532, 9/10)
- MED25 (mediator complex subunit 25): Charcot-Marie-Tooth disease type 2B2 (OMIM:605589)
- TDP1 (tyrosyl-DNA phosphodiesterase 1): spinocerebellar ataxia, autosomal recessive, with axonal neuropathy 1 (OMIM:607250, 1/3)
- PMP22 (peripheral myelin protein 22): hereditary neuropathy with liability to pressure palsies (OMIM:162500, 2/2); Charcot-Marie-Tooth disease type 1E (OMIM:118300, 1/1); Charcot-Marie-Tooth disease type 1A (OMIM:118220); 5 more
- SORD (sorbitol dehydrogenase): neuronopathy, distal hereditary motor, autosomal recessive 8 (OMIM:618912, 11/42)
- FGD4 (FYVE, RhoGEF and PH domain containing 4): Charcot-Marie-Tooth disease type 4H (OMIM:609311, 2/2)
- TYMP (thymidine phosphorylase): Mitochondrial neurogastrointestinal encephalomyopathy (ORPHA:298, frequent)
- UQCRC1 (ubiquinol-cytochrome c reductase core protein 1): parkinsonism with polyneuropathy (OMIM:619279, 4/5)
- PLEKHG5 (pleckstrin homology and RhoGEF domain containing G5): Charcot-Marie-Tooth disease recessive intermediate C (OMIM:615376, 4/4)
- SACS (sacsin molecular chaperone): Charlevoix-Saguenay spastic ataxia (OMIM:270550, 8/10)
- HK1 (hexokinase 1): Charcot-Marie-Tooth disease type 4G (ORPHA:99953, very frequent); Charcot-Marie-Tooth disease type 4G (OMIM:605285)
- SBF2 (SET binding factor 2): Charcot-Marie-Tooth disease type 4B2 (OMIM:604563)
- POLG (DNA polymerase gamma, catalytic subunit): Mitochondrial neurogastrointestinal encephalomyopathy (ORPHA:298, frequent)
- MPZ (myelin protein zero): neuropathy, congenital hypomyelinating, 2 (OMIM:618184, 1/1); Charcot-Marie-Tooth disease (OMIM:180800); Charcot-Marie-Tooth disease type 1B (OMIM:118200, 20/20); 2 more
- HPDL (4-hydroxyphenylpyruvate dioxygenase like): neurodevelopmental disorder with progressive spasticity and brain white matter abnormalities (OMIM:619026, 1/8)
- PRX (periaxin): Charcot-Marie-Tooth disease type 4F (OMIM:614895); Charcot-Marie-Tooth disease type 3 (OMIM:145900, 1/1)
- SIGMAR1 (sigma receptor chaperone 1): autosomal recessive distal spinal muscular atrophy 2 (OMIM:605726, 1/1)
- NEFL (neurofilament light chain): Charcot-Marie-Tooth disease type 2E (OMIM:607684); Charcot-Marie-Tooth disease type 1F (OMIM:607734)
- SH3TC2 (SH3 domain and tetratricopeptide repeats 2): Charcot-Marie-Tooth disease type 4C (OMIM:601596); Charcot-Marie-Tooth disease type 4C (ORPHA:99949, very frequent)
- CNTNAP1 (contactin associated protein 1): congenital hypomyelinating neuropathy 3 (OMIM:618186, 1/3)
- ATP11A (ATPase phospholipid transporting 11A): leukodystrophy, hypomyelinating, 24 (OMIM:619851, 1/1)
- NDRG1 (N-myc downstream regulated 1): Charcot-Marie-Tooth disease type 4D (ORPHA:99950, very frequent)
- PNKP (polynucleotide kinase 3'-phosphatase): Charcot-Marie-Tooth disease type 2B2 (OMIM:605589)
- VCP (valosin containing protein): Charcot-Marie-Tooth disease type 2Y (OMIM:616687, 5/5)
- FBXO38 (F-box protein 38): neuronopathy, distal hereditary motor, type 2D (OMIM:615575, 5/5)

Genes in whose patients this phenotype was looked for and not seen (1):
- HSPB8 (heat shock protein family B (small) member 8): myopathy, myofibrillar, 13, with rimmed vacuoles (OMIM:621078, 0/5)

Phenotype: Decreased motor nerve conduction velocity
A type of decreased nerve conduction velocity that affects the motor neuron.
Identifier: HP:0003431
Synonyms: Decreased motor NCV; Decreased motor nerve conduction velocities; Reduced motor nerve conduction velocity
Parent terms: is a Decreased nerve conduction velocity; is a Abnormal motor nerve conduction velocity
